Compound: ATIPAMEZOLE
Species: Homo sapiens
Database: Probes & Drugs

Targets (6):
- ADRA2C (adrenoceptor alpha 2C): biochemical pActivity 9.9
- ADRA1B (adrenoceptor alpha 1B): biochemical pActivity 5.7
- ADRA1D (adrenoceptor alpha 1D): biochemical pActivity 5.7
- ADRA2B (adrenoceptor alpha 2B): biochemical pActivity 9.9
- ADRA2A (adrenoceptor alpha 2A): biochemical pActivity 9.9
- ADRA1A (adrenoceptor alpha 1A): biochemical pActivity 5.7
